Autosomal recessive methemoglobinemia
Homo sapiens, Orphanet rare diseases and associated genes

A rare red cell disorder classified principally into two clinical phenotypes: autosomal recessive congenital (or hereditary) methemoglobinemia types I and II (RCM/RHM type 1; RCM/RHM type 2).

Identifier: ORPHA:621
Parent terms: is a Rare syndromic intellectual disability without multiple congenital anomalies/dysmorphic syndrome; is a Rare genetic hematologic disease; is a Methemoglobinemia-related cyanosis

Associated genes (2):
- CYB5A (cytochrome b5 type A): candidate gene tested, (not yet assessed)
- CYB5R3 (cytochrome b5 reductase 3): disease-causing germline mutation(s), PMID:18820099 PMID:18202104
